Curated Gene Ontology annotations of one organism
Evidence codes: EXP inferred from experiment

extracellular region (cellular component, GO:0005576)
- P0DQX0 (Alpha-conotoxin FrXXA): located in, EXP PMID:35893752
- P0DQX1 (Alpha-conotoxin FrXXA 2): located in, EXP PMID:35893752

Organism: Conus fergusoni
